One carbon pool by folate
Homo sapiens, miEAA, KEGG mature

microRNAs (442):
hsa-miR-5588-3p, hsa-miR-3140-5p, hsa-miR-433-3p, hsa-miR-1914-3p, hsa-miR-548ad-5p, hsa-miR-4252, hsa-miR-4474-3p, hsa-miR-5699-3p, hsa-miR-219a-5p, hsa-miR-3934-5p, hsa-miR-548aq-5p, hsa-miR-3174, hsa-miR-518e-5p, hsa-miR-99a-5p, hsa-miR-455-3p, hsa-miR-8071, hsa-miR-503-5p, hsa-miR-636, hsa-miR-4799-5p, hsa-miR-655-5p, hsa-miR-5698, hsa-miR-6734-5p, hsa-miR-3974, hsa-miR-133a-5p, hsa-miR-766-3p,
hsa-miR-548am-5p, hsa-miR-559, hsa-miR-550b-3p, hsa-miR-4774-5p, hsa-miR-4723-5p, hsa-miR-6880-5p, hsa-miR-6895-3p, hsa-miR-3619-5p, hsa-miR-342-3p, hsa-miR-1827, hsa-miR-8081, hsa-miR-4747-5p, hsa-miR-3187-5p, hsa-miR-6730-3p, hsa-miR-4486, hsa-miR-3713, hsa-miR-2861, hsa-miR-4782-3p, hsa-miR-3136-3p, hsa-miR-20b-3p, hsa-miR-155-5p, hsa-miR-5585-5p, hsa-miR-193b-3p, hsa-miR-3668, hsa-miR-4490,
hsa-miR-4322, hsa-miR-6086, hsa-miR-5010-5p, hsa-miR-7977, hsa-miR-548au-5p, hsa-miR-4263, hsa-miR-650, hsa-miR-523-5p, hsa-miR-6794-5p, hsa-miR-4670-3p, hsa-miR-548i, hsa-miR-3622a-5p, hsa-miR-6506-5p, hsa-miR-4763-5p, hsa-miR-93-3p, hsa-miR-103a-3p, hsa-miR-484, hsa-miR-3714, hsa-miR-518f-5p, hsa-miR-186-5p, hsa-miR-3064-3p, hsa-miR-134-3p, hsa-miR-616-5p, hsa-miR-6894-5p, hsa-miR-92a-1-5p,
hsa-miR-4649-5p, hsa-miR-548b-5p, hsa-miR-30a-5p, hsa-miR-548h-5p, hsa-miR-6511a-5p, hsa-miR-30c-5p, hsa-miR-486-3p, hsa-miR-4695-5p, hsa-miR-3184-5p, hsa-miR-193b-5p, hsa-miR-2276-5p, hsa-miR-6860, hsa-miR-3978, hsa-miR-4537, hsa-miR-4445-5p, hsa-miR-6724-5p, hsa-miR-942-5p, hsa-miR-483-3p, hsa-miR-5194, hsa-miR-495-5p, hsa-miR-1237-3p, hsa-miR-125a-3p, hsa-miR-215-5p, hsa-miR-548ao-5p, hsa-miR-4421,
hsa-miR-6747-3p, hsa-miR-4760-3p, hsa-miR-6893-5p, hsa-miR-668-3p, hsa-miR-1910-3p, hsa-miR-193a-3p, hsa-miR-508-3p, hsa-miR-6838-5p, hsa-miR-887-3p, hsa-miR-6500-3p, hsa-miR-1910-5p, hsa-miR-6795-5p, hsa-miR-423-5p, hsa-miR-6746-5p, hsa-miR-4476, hsa-miR-330-5p, hsa-miR-6818-3p, hsa-miR-576-5p, hsa-miR-548o-3p, hsa-miR-8485, hsa-miR-34a-3p, hsa-miR-215-3p, hsa-miR-6814-5p, hsa-miR-9500, hsa-miR-6884-5p,
hsa-miR-377-5p, hsa-miR-1234-3p, hsa-miR-1-3p, hsa-miR-4487, hsa-miR-506-5p, hsa-miR-519a-5p, hsa-miR-4714-3p, hsa-miR-924, hsa-miR-7155-3p, hsa-miR-500a-3p, hsa-miR-1180-3p, hsa-miR-6849-3p, hsa-miR-371a-5p, hsa-miR-96-5p, hsa-miR-4715-3p, hsa-miR-501-5p, hsa-miR-548l, hsa-miR-619-5p, hsa-miR-548ar-3p, hsa-miR-4665-5p, hsa-miR-424-5p, hsa-miR-1248, hsa-miR-8054, hsa-miR-548p, hsa-miR-7154-3p,
hsa-miR-3170, hsa-miR-30e-3p, hsa-miR-877-5p, hsa-miR-1976, hsa-miR-4457, hsa-miR-196a-5p, hsa-miR-1285-3p, hsa-miR-548ag, hsa-miR-29b-2-5p, hsa-miR-6131, hsa-miR-5087, hsa-miR-4455, hsa-miR-574-5p, hsa-miR-203a-3p, hsa-miR-6839-3p, hsa-miR-616-3p, hsa-miR-4472, hsa-miR-548ax, hsa-miR-935, hsa-miR-7114-5p, hsa-miR-3192-5p, hsa-miR-335-5p, hsa-miR-764, hsa-miR-518d-5p, hsa-miR-4650-5p,
hsa-miR-6797-5p, hsa-miR-497-5p, hsa-miR-6720-5p, hsa-miR-7109-5p, hsa-miR-548c-5p, hsa-miR-4533, hsa-miR-34c-5p, hsa-miR-425-3p, hsa-miR-6844, hsa-miR-1249-5p, hsa-miR-6809-3p, hsa-miR-4428, hsa-miR-204-3p, hsa-miR-4662a-3p, hsa-miR-4271, hsa-miR-765, hsa-miR-2681-5p, hsa-miR-3614-5p, hsa-miR-24-3p, hsa-miR-940, hsa-miR-548a-5p, hsa-miR-548w, hsa-miR-3160-3p, hsa-miR-5189-5p, hsa-miR-548g-5p,
hsa-miR-1288-5p, hsa-miR-6868-3p, hsa-miR-224-3p, hsa-miR-5683, hsa-miR-4684-5p, hsa-miR-3613-3p, hsa-miR-579-3p, hsa-miR-1304-5p, hsa-miR-548av-5p, hsa-miR-6516-5p, hsa-miR-6771-5p, hsa-miR-9-5p, hsa-miR-4525, hsa-miR-449a, hsa-miR-548ap-5p, hsa-miR-6804-3p, hsa-miR-4753-3p, hsa-miR-149-5p, hsa-miR-612, hsa-miR-4645-3p, hsa-miR-519b-5p, hsa-miR-6774-5p, hsa-miR-3177-5p, hsa-miR-19b-3p, hsa-miR-4768-3p,
hsa-miR-4641, hsa-miR-3929, hsa-miR-4635, hsa-miR-3616-5p, hsa-miR-378a-5p, hsa-miR-3184-3p, hsa-miR-665, hsa-miR-4278, hsa-miR-1306-5p, hsa-miR-4452, hsa-miR-921, hsa-miR-635, hsa-miR-1292-3p, hsa-miR-4277, hsa-miR-4318, hsa-miR-19a-3p, hsa-miR-6735-3p, hsa-miR-1324, hsa-miR-615-3p, hsa-miR-30d-5p, hsa-miR-4314, hsa-miR-326, hsa-miR-6885-5p, hsa-miR-548ab, hsa-miR-4802-5p,
hsa-miR-2114-5p, hsa-miR-15a-5p, hsa-miR-1323, hsa-miR-573, hsa-miR-25-3p, hsa-miR-4257, hsa-miR-624-3p, hsa-miR-7160-5p, hsa-miR-520d-3p, hsa-miR-649, hsa-miR-502-3p, hsa-miR-34b-3p, hsa-miR-4447, hsa-miR-4477a, hsa-miR-548o-5p, hsa-miR-4291, hsa-miR-6738-5p, hsa-miR-4726-3p, hsa-miR-548f-5p, hsa-miR-1972, hsa-miR-124-3p, hsa-miR-4433a-3p, hsa-miR-937-5p, hsa-miR-2467-3p, hsa-miR-508-5p,
hsa-miR-548c-3p, hsa-miR-195-5p, hsa-let-7c-3p, hsa-miR-30e-5p, hsa-miR-548d-5p, hsa-miR-4302, hsa-miR-6870-5p, hsa-miR-7847-3p, hsa-miR-218-5p, hsa-miR-4296, hsa-miR-568, hsa-miR-6855-5p, hsa-miR-582-5p, hsa-miR-4726-5p, hsa-miR-629-5p, hsa-miR-548g-3p, hsa-miR-192-5p, hsa-miR-4640-5p, hsa-miR-548ae-5p, hsa-miR-7111-5p, hsa-miR-3612, hsa-miR-513b-5p, hsa-miR-6773-5p, hsa-miR-6508-3p, hsa-miR-4777-5p,
hsa-miR-16-5p, hsa-miR-522-3p, hsa-miR-6840-3p, hsa-miR-519c-5p, hsa-miR-744-5p, hsa-miR-125b-2-3p, hsa-miR-5192, hsa-miR-6780b-5p, hsa-miR-664b-3p, hsa-miR-548k, hsa-miR-4284, hsa-miR-3622b-5p, hsa-miR-320a-3p, hsa-miR-130b-5p, hsa-miR-30d-3p, hsa-miR-766-5p, hsa-miR-548ar-5p, hsa-miR-625-5p, hsa-miR-6732-3p, hsa-miR-372-5p, hsa-miR-6766-3p, hsa-miR-939-3p, hsa-miR-548e-3p, hsa-miR-548as-5p, hsa-miR-6867-5p,
hsa-miR-181a-2-3p, hsa-miR-324-5p, hsa-miR-4649-3p, hsa-miR-5196-5p, hsa-miR-576-3p, hsa-miR-522-5p, hsa-miR-92a-2-5p, hsa-miR-4282, hsa-miR-30b-5p, hsa-miR-548f-3p, hsa-miR-15b-5p, hsa-miR-449b-5p, hsa-miR-125b-5p, hsa-miR-500a-5p, hsa-miR-18a-3p, hsa-miR-6805-5p, hsa-miR-501-3p, hsa-miR-7107-5p, hsa-miR-10b-5p, hsa-miR-92a-3p, hsa-miR-5696, hsa-miR-4999-3p, hsa-miR-564, hsa-miR-30a-3p, hsa-miR-4687-5p,
hsa-miR-378g, hsa-miR-382-5p, hsa-miR-22-3p, hsa-miR-4716-3p, hsa-miR-548n, hsa-miR-548ak, hsa-miR-3145-5p, hsa-miR-4778-5p, hsa-miR-4293, hsa-miR-548a-3p, hsa-miR-4777-3p, hsa-miR-139-3p, hsa-miR-661, hsa-miR-548aw, hsa-miR-296-5p, hsa-miR-660-3p, hsa-miR-371b-5p, hsa-miR-548aj-5p, hsa-miR-197-3p, hsa-miR-195-3p, hsa-miR-17-3p, hsa-miR-526a-5p, hsa-miR-558, hsa-miR-6729-5p, hsa-miR-421,
hsa-miR-6499-3p, hsa-miR-548y, hsa-miR-3682-3p, hsa-let-7a-5p, hsa-miR-339-5p, hsa-miR-4722-5p, hsa-miR-548bb-5p, hsa-miR-6887-5p, hsa-miR-5584-3p, hsa-miR-4722-3p, hsa-miR-4478, hsa-miR-1468-3p, hsa-miR-335-3p, hsa-miR-4646-5p, hsa-miR-106b-5p, hsa-miR-593-3p, hsa-miR-6727-3p, hsa-miR-548q, hsa-miR-4680-3p, hsa-miR-548x-5p, hsa-miR-548j-5p, hsa-miR-7155-5p, hsa-miR-6732-5p, hsa-miR-26b-5p, hsa-miR-6512-3p,
hsa-miR-7108-5p, hsa-miR-6808-5p, hsa-miR-7703, hsa-miR-122-3p, hsa-miR-138-5p, hsa-miR-4643, hsa-miR-922, hsa-miR-4793-3p, hsa-miR-6515-5p, hsa-miR-194-5p, hsa-miR-373-5p, hsa-miR-3617-3p, hsa-miR-328-5p, hsa-miR-214-3p, hsa-miR-101-3p, hsa-miR-1200, hsa-miR-548as-3p, hsa-miR-4265, hsa-miR-6760-3p, hsa-miR-627-5p, hsa-miR-302c-5p, hsa-miR-10a-5p, hsa-miR-761, hsa-miR-4725-3p, hsa-miR-548az-3p,
hsa-miR-3165, hsa-miR-34a-5p, hsa-miR-4480, hsa-miR-4786-5p, hsa-miR-485-5p, hsa-miR-6509-3p, hsa-miR-520c-5p, hsa-miR-6876-5p, hsa-miR-203a-5p, hsa-miR-769-5p, hsa-miR-6134, hsa-miR-423-3p, hsa-miR-548ay-5p, hsa-let-7b-5p, hsa-miR-383-3p, hsa-miR-99b-5p, hsa-miR-29c-3p
